Organism: Caenorhabditis elegans
Source: WormEnrichr library GO Biological Process 2018
Set type: genes annotated to a Gene Ontology biological process

Genes (23):
C03C10.2, F41G3.5, K09E4.1, M05D6.1, ttbk-8.2, K08H2.5, kin-19, C56G2.5, M7.7, C44C10.7, mpk-1, K11C4.1, cdk-4, pkc-1, tag-191, spe-6, F22F1.2, B0207.7, ttbk-8.1, egl-4, C56C10.6, ikke-1, kin-20

Gene set: pkc-3
